# cranioschisis

Organism: Mus musculus
Source: Mouse Genome Informatics, Mammalian Phenotype annotations of single-gene genotypes

incomplete closure of the skull, usually congenital

Genes whose perturbation gives this phenotype (11):
- Cycs (cytochrome c, somatic): Cycs<tm1Mak>/Cycs<tm1Mak> PMID:15907471
- Dbf (doublefoot): Dbf/Dbf PMID:9062079
- Zic3 (zinc finger protein of the cerebellum 3): Zic3<Bn>/Zic3<Bn> PMID:1018005
- Ds (disorganization): Ds/Ds<+> PMID:13587873
- Celsr1 (cadherin, EGF LAG seven-pass G-type receptor 1): Celsr1<tm1.1Fati>/Celsr1<tm1.1Fati> PMID:19357712
- Kdm6a (lysine (K)-specific demethylase 6A): Kdm6a<tm1.2Afst>/Y PMID:23365460; Kdm6a<tm1.2Afst>/Kdm6a<tm1.2Afst> PMID:23365460
- Foxi3 (forkhead box I3): Foxi3<tm1.2Akg>/Foxi3<tm1.2Akg> PMID:24650709
- Casp3 (caspase 3): Casp3<tm1Flv>/Casp3<tm1Flv> PMID:15599395; Casp3<tm1Flv>/Casp3<+> PMID:15599395
- Tfap2a (transcription factor AP-2, alpha): Tfap2a<tm1Jae>/Tfap2a<tm1Jae> PMID:8622765
- Grhl2 (grainyhead like transcription factor 2): Grhl2<tm1.1Jane>/Grhl2<tm1.1Jane> PMID:20654612
- Apaf1 (apoptotic peptidase activating factor 1): Apaf1<tm1Her>/Apaf1<tm1Her> PMID:10656767; Apaf1<fog>/Apaf1<tm1Her> PMID:11504943

Identifier: MP:0000919
Parent terms: is a abnormal cranium morphology
